GO term: 6-phosphofructokinase complex
Species: Candida tropicalis MYA-3404
Database: Gene Ontology annotations
Description: A protein complex that possesses 6-phosphofructokinase activity; homodimeric, homooctameric, and allosteric homotetrameric forms are known.
Identifier: GO:0005945
Parent terms: is a transferase complex, transferring phosphorus-containing groups; part of cytosol
Aspect: cellular component
Evidence codes: IEA electronic annotation

Genes annotated directly (2):
- PFK1 (6-phosphofructokinase subunit alpha): part of, IEA
- PFK2 (6-phosphofructokinase subunit beta): part of, IEA
